Organism: Homo sapiens
Source: Enrichr library PFOCR Pathways 2023
Set type: genes read from a pathway figure of a published paper
Resource: https://pfocr.wikipathways.org/

Genes (18):
- ACLY (ATP citrate lyase)
- ASNS (asparagine synthetase (glutamine-hydrolyzing))
- CDH1 (cadherin 1)
- CDH2 (cadherin 2)
- DPYD (dihydropyrimidine dehydrogenase)
- EGFR (epidermal growth factor receptor)
- FAAH (fatty acid amide hydrolase)
- FH (fumarate hydratase)
- FLNB (filamin B)
- GLUL (glutamate-ammonia ligase)
- HMGCR (3-hydroxy-3-methylglutaryl-CoA reductase)
- IDH1 (isocitrate dehydrogenase (NADP(+)) 1)
- IDH2 (isocitrate dehydrogenase (NADP(+)) 2)
- NNMT (nicotinamide N-methyltransferase)
- TWIST1 (twist family bHLH transcription factor 1)
- TWIST2 (twist family bHLH transcription factor 2)
- ZEB1 (zinc finger E-box binding homeobox 1)
- ZEB2 (zinc finger E-box binding homeobox 2)

Gene list: PMC7515827 F2
Study: PMC7515827
